Organism: Drosophila melanogaster
Source: ChIP-Atlas target genes
Method: ChIP-seq peaks within 1 kb of the transcription start site, averaged over public experiments; at most 1,000 genes are listed

Genes ranked by mean peak score (999):
ORY, ctrip, CG8034, Hr78, Svil, tai, CG14837, CG12581, LysB, InR, CG43711, ush, Glut4EF, CG46467, Ppa, chinmo, enc, tun, CG8249, unc-5, glec, PlexB, alpha-Man-IIb, emc, twz,
l(3)80Fg, Tmem131, ATPCL, kibra, luna, CG1288, Fuca, CG11714, Frq2, hth, cic, scyl, Vps33B, Fur1, Msr-110, Ubi-p63E, mbl, CG11700, Dad, Flo2, Gyf, tn, LRP1, GC, CG14757,
Myc, caps, Vha55, Snx3, Toll-7, smash, Eglp4, Ubc6, mub, cv-c, mask, dnk, Smu1, KP78b, KP78a, sbb, nub, UQCR-11L, Cipc, nkd, cnc, RpS3A, RpL23A, kcc, Nap1,
PAN3, CG42238, CG32486, sol, dpa, didum, Rab30, Caper, pie, Wdfy2, aop, stg1, sd, Sh, Gdap2, CG34286, SCaMC, Rox8, CG5986, corto, RhoGAP18B, LIMK1, Gs2, CenG1A, dally,
mthl1, SNRPG, CG43897, sbm, ro, mRpL49, T48, SKIP, Eip75B, spin, CG34462, dnr1, noc, eEF1alpha1, drongo, CG10232, Bx, Ubi-p5E, Tlk, Rala, her, Trpgamma, EcR, mmy, Muc26B,
HmgZ, CG12054, ATPsynC, abs, CG14641, dco, Meltrin, nw, foxo, mRpS6, Cip4, Drat, Cyt-b5, esg, Cyp4g15, CG30110, CG15365, Ptp99A, CG44774, cact, CG18302, mil, cpo, RpL7A, CG8611,
CG10555, Adgf-E, pum, RNASEK, ifc, CG46385, shn, Unc-115a, Ten-m, Itgbn, mam, RN-tre, klar, BORCS6, mld, dpr16, Sirup, CG7227, wrd, Tis11, Prosap, Pdcd4, HP5, Evi5, CG6216,
CG13287, RapGAP1, aqz, Rbfox1, ft, dve, Obp57a, Mip, CG5953, CG42544, CG15431, CG14551, CG32301, CG5151, mars, lama, inaF-D, drk, Dop2R, CG9164, CG46456, CG43403, CG43230, CG33170, CG33169,
CG18265, CG14086, CG12702, CG12699, CG10209, CARPB, vri, sano, drl, SP2353, pkaap, ph-p, crp, bol, bab1, app, Pop2, MESR3, Fum3, CSN6, CG7368, CG6928, CG43232, CG42831, CG34210,
CG32206, CG13049, hrm, CG1344, Su(z)2, mthl15, me31B, fl(2)d, CG13339, PolQ, wupA, smog, ckn, Nckx30C, CG45545, CG12986, Eip74EF, loaf, tna, Ref1, Dyrk2, Dpck, CG13784, Gpxl, qvr,
gpp, bab2, RhoGEF3, Nup93-1, Moe, Dmtn, Cpr65Eb, Clic, CG13545, CASK, LRR, Coq9, CG30496, CG14448, CG33700, toc, 2mit, spen, CG33635, CG15725, kay, sgll, orion, dpp, Mccc1,
Imp, CG34026, CG30059, CG2993, Acf, ERp60, Gadd45, CG7691, atos, Pgant5, PIP4K, CG5828, Psc, Myo31DF, CG6094, sls, sif, anne, Samuel, Pdfr, PRAS40, Gr98a, Cph, ppk8, rdx,
CG42788, hry, Rho1, Gyg, Snoo, Eip93F, CG7231, CG31998, yrt, vvl, par-1, mfas, mei-P26, frm, Pdha, NK7.1, Gycalpha99B, CG7582, CG1572, CG15126, Dscam1, Atpalpha, wgn, msi, mew,
fand, ct, cry, Ugt49C1, Uba1, MtnA, Dis3, Cpes, CG8500, CG6191, Rrp5, CG5569, CG5174, CG45088, CG43133, CG31910, CG17764, CG8414, gw, UQCR-11, CG6040, aralar1, CG6785, CG6770, Gdi,
CG33298, Cam, sm, msl-3, mRpL13, Kdm5, amn, Sdc, Sara, Rgk2, Raf, MED25, Lnk, Kr-h1, Hs6st, Hrs, FoxK, CG45075, CG43736, CG43438, CG32264, CG10602, BBS1, Cnx14D, fz,
retm, jing, igl, frj, Unr, Treh, Tab2, Ptpmeg2, Pde1c, MYPT-75D, Diedel, lncRNA:CR43337, CG2310, CG13707, dia, Rhau, puc, Stat92E, alphaTub84B, Tailor, uif, shot, rg, otp, mtSSB,
mbc, htl, Tollo, Ran, Pkcdelta, Nup98-96, Nrg, Lint-1, HDAC4, E(Pc), CG44290, CG44153, CG43447, CG43210, CG32812, CG15465, CG14212, ITP, rhea, lgs, snRNP-U1-C, shps, osp, mtgo, gukh,
Tre1, Reck, Mef2, Lim3, Ire1, Hr39, Gr5a, CG34398, COX7AL2, CG31626, Mrm2, CG10874, Blimp-1, lbk, RpL21, CG10731, ova, fra, eEF1delta, Crk, CG6073, CG34130, CG10911, Mob2, stx,
smp-30, ras, kst, jvl, ab, Sesn, Drsl6, CG9445, CG46429, CG34342, CG31176, CG14207, CG12531, vari, tefu, shep, bocks, Rdl, Hsc70-4, CG9626, CG9328, CG8312, ps, CrebA, bmm,
Tdrd3, CycG, Pgk, Bacc, trn, tkv, tal-AA, tal-3A, tal-2A, tal-1A, spri, haf, Task6, Spn, PNPase, Oda, Oatp74D, Gprk2, FER, CG42663, vex, CG34178, CG34177, CG33453, CG1504,
CG13838, CG13837, CCT5, Socs36E, Diap1, CG17681, scrib, mRpL55, cdi, ATPsynD, vir, Ice1, His2B:CG33904, His2B:CG33898, His2B:CG33896, His2B:CG33894, His2B:CG33892, His2B:CG33890, His2B:CG33868, His2A:CG33865, His2A:CG33862, His2A:CG33850, His2A:CG33847, His2A:CG33844, His2A:CG33841,
His2A:CG33838, His2A:CG33835, His2A:CG33832, His2A:CG33808, cv-2, CG46339, sgl, na, milt, mamo, kni, hec, heca, comm, brat, bin3, Unc-76, Tob, Sarm, Msp300, Mp20, Kul, IRSp53, Hsp70Bb, Hsp26,
Gas8, CG8065, CG43658, CG16903, CG13689, CG13404, RpL15, Pgant2, His1:CG33864, His1:CG33849, His1:CG33846, His1:CG33843, His1:CG33840, His1:CG33837, His1:CG33801, sov, msn, elB, RpL8, His2B:CG33910, His2B:CG33902, His2B:CG17949, His1:CG33813, His1:CG31617, Hsp70Ba,
kra, tou, osa, nuf, mrt, ex, dpy, dmpd, da, boca, Vps13, Vha100-2, RasGAP1, Pk34A, Oatp58Dc, Mkp3, Klp10A, Fas3, Delta, dl, CG6966, CG3556, CG34155, CG33090, CG15728, CG14830,
CG14491, Hipk, Cypl, CG42673, drn, CG3651, eIF4A, chic, up, sim, sba, pyd, nmo, mad2, fwd, dmrt99B, beta-PheRS, Vm32E, TER94, Sxl, SP1173, Pop4, Pak, Mlf, Lasp,
Hsc70-2, Eip63E, Dlg5, Dab, Cad99C, Ca-beta, CG6420, CG4970, CG45122, CG43954, CG31141, Sqor, CG14478, CG14244, CG13077, CG13012, CG12672, CG10841, Atx2, AstC-R2, Aps, Acsl, ATP8A, Yeti, bdg,
RpL38, cher, CG40228, l(1)G0289, kuz, hoip, edl, drd, disco-r, Tfb5, Sulf1, Rtnl1, Pka-R2, Pka-C1, Pdk1, MCU, Jra, HBS1, CG9107, CG44954, CG44422, CG43759, CG32100, CG31917, CG31145,
CG14983, CG14464, CG13896, CG12128, CG12025, B4, ppk29, eEF5, MED26, Vha16-1, Baldspot, Tsp42Ee, Tsp42Ed, Sema2a, PRL-1, EndoGI, CG46270, CG17570, Rheb, Pvr, CG2931, mtd, CG43693, pyr, olf186-M,
nsl1, how, gce, fs(1)h, fru, ctp, crb, bark, Vps2, Stim, Socs16D, CG2604, RSG7, Lpin, Hsp70Ab, Hsp70Aa, Exo84, CycK, Cpr49Ae, CG8924, CG8003, CG6833, CG6465, CG6225, CG6006,
CG5715, CG4914, CG42342, CG32814, CG32066, CG3021, CG2790, CG14669, CG14664, CG13928, CG12851, CG11638, CG10527, Arl4, Andorra, Ack, Hsp70Bbb, sky, Chd64, Syp, SteXh:CG42398, Kdm2, myo, fz2, ey,
Hsp70Bc, Hrb87F, B52, PlexA, vnd, tsh, step, stan, sli, sgg, ptc, pll, inv, TfIIA-L, Synd, Sidpn, Shrm, Dys, Cerk, CanA-14F, CG7786, CG7785, kairos, CG43163, CG17816,
CG1416, CG13306, ArgRS-m, Ac76E, PDCD-5, MED10, Hsc20, Egfr, CaMKII, CG30289, pho, CG10939, CG10011, RpL10, CkIIalpha, CG43051, CG13252, Tep4, sev, rgn, prom, pigs, pdm2, mRpS26, geko,
alpha-Man-Ia, a, UbcE2H, Ttc7, Spf45, Ptp10D, Pdk, Np, Nepl8, MFS10, CkIalpha, CG32647, CG32638, CG15717, CG14609, CG13698, CG10752, 18w, CG14708, CG14903, santa-maria, Pli, alpha-Cat, Pgant9, MED21,
Gp150, wap, unc-119, shg, rumi, pdgy, ovo, mim, lace, cpa, chrb, chn, chk, ben, Usp2, Usp12-46, Tpst, Strip, Rbp9, Gtpx, Nuak, IM18, GluRIIA, Eglp1, Dp,
Crag, CheB42c, CG9776, CG9030, CG7029, CG6621, CG5001, CG46311, CG45092, CG43209, CG14645, CG12659, CG10332, Atf3, lola, Zip102B, RpL5, Rnf11, CG17490, Rab32, wdp, Lk6, CG17746, Ip6k, zfh2,
yata, mys, ftz-f1, fng, disco, cwo, betaTub56D, ball, Ugt302C1, Ufd1, Sf3b3, RhoGEF64C, Plod, Piezo, NaPi-III, N, Mical, LanB2, Lac, Jon99Cii, Jon99Ci, Hnf4, His2Av, Cpr76Bd, CLIP-190,
CG7744, CG7120, CG6398, CG6118, CG42553, CG3909, CG34393, CG34109, Dpm3, CG32091, CG2765, CG17005, CG12511, Acbp1, ATPsyngamma, slim, Ttd14, Slik, RpS27A, Ip259, CG13506, His2B:CG33908, His2B:CG33906, His2B:CG33900, His2B:CG33888,
His2B:CG33886, His2B:CG33884, His2B:CG33882, His2B:CG33880, His2B:CG33878, His2B:CG33876, His2B:CG33874, His2B:CG33872, His2B:CG33870, CG13398, Akap200, jp, cora, rols, nAChRalpha2, kirre, cmet, cana, Syt4, Sar1, Rpn10, RFeSP, Pde8, Lsd-2, Gld,
Ets98B, Eb1, DIP-eta, D19B, CycD, CG43293, CG31789, CG14132, CG10413, CG10333, CG10184, Mitf, Sik3, CG42855, CG42674, CG15611, CG7720, CG41128, GEFmeso, CG42697, Ccz1, trx, stl, slo, serp,
mei-S332, hang, Vrp1, TyrRII, Sgt, SP, RhoU, Ppox, Pits, Pak3, PCB, Ndfip, Naxe, ND-20, Krn, E(spl)mbeta-HLH, DAT, CycB, CG9171, CG7512, CG7484, CG5004, CG4945

Factor: SMC3 (Structural maintenance of chromosomes 3)
